# Adenosquamous Cell Lung Cancer

Organism: Homo sapiens
Source: Harmonizome dataset DisGeNET Gene-Disease Associations
Set type: disease
Association: gene-disease associations curated from genetic association studies
Measurement: genetic association by data aggregation from genome-wide association and other genetic association studies

Genes (12):
- AKT1 (AKT serine/threonine kinase 1)
- ALK (ALK receptor tyrosine kinase)
- BRAF (B-Raf proto-oncogene, serine/threonine kinase)
- CD274 (CD274 molecule)
- EGFR (epidermal growth factor receptor)
- ERBB2 (erb-b2 receptor tyrosine kinase 2)
- FOXA1 (forkhead box A1)
- KIF5B (kinesin family member 5B)
- KRAS (KRas proto-oncogene, GTPase)
- PIK3CA (phosphatidylinositol-4,5-bisphosphate 3-kinase catalytic subunit alpha)
- PTEN (phosphatase and tensin homolog)
- RET (ret proto-oncogene)

Link: https://www.disgenet.org/browser/0/1/0/C0279557
